Organism: Homo sapiens
Source: Gene Ontology annotations
Aspect: biological process
Evidence codes: IEA electronic annotation; ISS sequence or structural similarity; NAS non-traceable author statement; TAS traceable author statement

Genes annotated directly (5):
- INSC (INSC spindle orientation adaptor protein): involved in, NAS PMID:22074847; NAS PMID:22171003; IEA
- PARD3 (par-3 family cell polarity regulator): involved in, TAS PMID:10934474
- GPSM1 (G protein signaling modulator 1): involved in, NAS PMID:22074847
- GPSM2 (G protein signaling modulator 2): involved in, NAS PMID:22171003
- GOLGA2 (golgin A2): involved in, ISS

Complexes and other annotated entities (2):
- GPSM1-INSC complex: involved in, NAS PMID:22074847
- GPSM2-INSC complex: involved in, NAS PMID:22171003

Further genes annotated to more specific terms (8):
ARHGEF2, DOCK7, FGF13, ING2, RAB10, RGS14, SOX5, TEAD3

GO term: asymmetric cell division
The asymmetric division of cells to produce two daughter cells with different developmental potentials. It is of fundamental significance for the generation of cell diversity.
Identifier: GO:0008356
Synonyms: asymmetrical cell division
Parent terms: is a cell division
Child terms with annotated genes: zygote asymmetric cell division (1); asymmetric neuroblast division (6); asymmetric stem cell division (1)
